# SPIC (Spi-C transcription factor)

Organism: Homo sapiens
Source: TFLink, small- and large-scale evidence

Targets (1):
IL4
